microRNA set: cell competition in a multicellular organism (GO:0035212)
Species: Mus musculus
Database: miEAA, GO Annotations indirect mature

microRNAs (10):
mmu-miR-466d-5p mmu-miR-466i-5p mmu-miR-696 mmu-miR-466f mmu-miR-466k mmu-miR-466l-5p mmu-miR-3572-3p mmu-miR-590-3p mmu-miR-5098 mmu-miR-466l-3p
